# cofactor biosynthetic process (GO:0051188)

Organism: Drosophila melanogaster
Source: FlyEnrichr library GO Biological Process 2018
Set type: genes annotated to a Gene Ontology biological process

Genes (19):
- CG32500 (uncharacterized protein)
- CG17683 (uncharacterized protein)
- mal (maroon-like)
- Uba4 (Ubiquitin-like activating enzyme 4)
- Nubp1 (NUBP iron-sulfur cluster assembly factor 1)
- fh (frataxin)
- Nubp2 (NUBP iron-sulfur cluster assembly factor 2)
- bcn92 (bcn92)
- IscU (Iron-sulfur cluster assembly enzyme)
- MagR (Magnetic receptor)
- Hsc20 (Heat shock protein cognate 20)
- cin (cinnamon)
- ABCB7 (ATP binding cassette subfamily B member 7)
- CG8043 (uncharacterized protein)
- CIAPIN1 (Cytokine induced apoptosis inhibitor 1)
- CG13623 (uncharacterized protein)
- Ciao1 (Ciao1)
- Nubpl (NUBP iron-sulfur cluster assembly factor, mitochondrial)
- galla-2 (galla-2)
